opiate dependence
Homo sapiens, Harmonizome dataset GWASdb SNP-Disease Associations

A drug dependence that involves the continued use of opiate drugs despite despite problems related to use of the substance. (Human Disease Ontology, DOID_2559)

Link: http://jjwanglab.org/gwasdb/gwasdb2/gwasdb2/go_trait/DOID:2559
Set type: disease
Association: gene-disease associations by manual GWAS curation
Measurement: genetic association by data aggregation from genome-wide association and other genetic association studies

Genes (10):
- GRM8 (glutamate metabotropic receptor 8)
- RIMS2 (regulating synaptic membrane exocytosis 2)
- NCAM1 (neural cell adhesion molecule 1)
- GABRB2 (gamma-aminobutyric acid type A receptor subunit beta2)
- GABBR2 (gamma-aminobutyric acid type B receptor subunit 2)
- SYT2 (synaptotagmin 2)
- NTRK2 (neurotrophic receptor tyrosine kinase 2)
- GABRG3 (gamma-aminobutyric acid type A receptor subunit gamma3)
- KCND2 (potassium voltage-gated channel subfamily D member 2)
- GRIK4 (glutamate ionotropic receptor kainate type subunit 4)
